GO term: cerebellar cortex development
Species: Canis lupus familiaris
Database: Gene Ontology annotations
Description: The process whose specific outcome is the progression of the cerebellar cortex over time, from its formation to the mature structure. The cerebellar cortex is a thin mantle of gray matter that covers the surface of each cerebral hemisphere. It has a characteristic morphology with convolutions (gyri) and crevices (sulci) that have specific functions. Six layers of nerve cells and the nerve pathways that connect them comprise the cerebellar cortex. Together, these regions are responsible for the processes of conscious thought, perception, emotion and memory as well as advanced motor function.
Identifier: GO:0021695
Parent terms: is a animal gross anatomical part developmental process; part of cerebellum development
Child terms with annotated genes: cerebellar molecular layer development (1); cerebellar Purkinje cell layer development (10); cerebellar granular layer development (8); cerebellar cortex morphogenesis (11); cerebellar cortex maturation (1)
Aspect: biological process
Evidence codes: IEA electronic annotation

Genes annotated directly: involved in, IEA (5):
- CLP1 (cleavage factor polyribonucleotide kinase subunit 1)
- KIF14 (kinesin family member 14)
- NAV2 (neuron navigator 2)
- NEUROD2 (neuronal differentiation 2)
- OGDH (oxoglutarate dehydrogenase)

Further genes annotated to more specific terms (16):
- CBLN1 (cerebellin 1 precursor)
- WHRN (whirlin)
- GRID2 (glutamate ionotropic receptor delta type subunit 2)
- CEND1 (cell cycle exit and neuronal differentiation 1)
- OPHN1 (oligophrenin 1)
- UQCRQ (ubiquinol-cytochrome c reductase complex III subunit VII)
- SEZ6L (seizure related 6 homolog like)
- HSPA5 (heat shock protein family A (Hsp70) member 5)
- TTBK2 (tau tubulin kinase 2)
- ZNF365 (zinc finger protein 365)
- TRNP1 (TMF1 regulated nuclear protein 1)
- PROX1 (prospero homeobox 1)
- SEZ6L2 (seizure related 6 homolog like 2)
- FOXP2 (forkhead box P2)
- SEZ6 (seizure related 6 homolog)
- FAIM2 (Fas apoptotic inhibitory molecule 2)
